Organism: Sus scrofa
Source: Gene Ontology annotations
Aspect: cellular component
Evidence codes: IEA electronic annotation

Genes annotated directly: part of, IEA (6):
DAD1 OST4 OSTC RPN1 STT3A TMEM258

GO term: oligosaccharyltransferase complex A
An oligosaccharyltransferase complex that contains STT3A as the catalytic subunit.
Identifier: GO:0160226
Synonyms: OST-A
Parent terms: is a oligosaccharyltransferase complex
